allantois development
Macaca mulatta, Gene Ontology annotations

The process whose specific outcome is the progression of an allantois over time, from its formation to the mature structure.

Identifier: GO:1905069
Parent terms: is a extraembryonic membrane development
Aspect: biological process
Evidence codes: IEA electronic annotation

Genes annotated directly (2):
- BMP7 (bone morphogenetic protein 7): involved in, IEA
- TAF10 (TATA-box binding protein associated factor 10): involved in, IEA
